Compound: PD232955
Species: Homo sapiens
Database: Probes & Drugs

Targets (6):
- AMPC: biochemical pActivity 5.65
- NPC1 (NPC intracellular cholesterol transporter 1): biochemical pActivity 6.4
- RXFP1 (relaxin family peptide receptor 1): biochemical pActivity 4.55
- RAB9A (RAB9A, member RAS oncogene family): biochemical pActivity 6.2
- GFER (growth factor, augmenter of liver regeneration): biochemical pActivity 6.54
- RORC (RAR related orphan receptor C): biochemical pActivity 4.6
